Organism: Homo sapiens
Source: Enrichr library DisGeNET
Set type: genes associated with a disease
Resource: https://www.disgenet.org

Genes (10):
- ASH1L (ASH1 like histone lysine methyltransferase)
- ERVK-32 (endogenous retrovirus group K member 32, envelope)
- ERVW-1 (endogenous retrovirus group W member 1, envelope)
- FCN1 (ficolin 1)
- FCN2 (ficolin 2)
- HGF (hepatocyte growth factor)
- MICB (MHC class I polypeptide-related sequence B)
- RHOF (ras homolog family member F, filopodia associated)
- RNF34 (ring finger protein 34)
- RNF4 (ring finger protein 4)

Set: Communicable Diseases
